Organism: Homo sapiens
Source: ChEA3 tissue library, lymphatic
Content: genes co-expressed with the factor in samples of this tissue

Co-expressed genes (300):
IL12RB1 ADAM8 TAP1 NOD2 IL18R1 GAB3 KCNAB2 PIK3R5 MYO1F STAT4 OSM TOMM20P2 STAMBPL1 GBP5 RAC2 BIN2 DOK1 CTD-3214H19.4 CD53 ID2 MAP3K8 CELF2 PIK3CD GBP4 CD58
STK17B ATP8B4 SELPLG NCR3 CKLF TNF ARHGAP9 CYTIP FCER1G RP4-742C19.12 SHKBP1 CLDND1 ETV7 HLA-A ITGAM FASLG UCP2 IL18RAP ARHGEF3 STIM1 TGOLN2 MOB3A CRACR2A TAPBP IL2RG
NCR1 CMTM6 RIPK3 BAK1 TXK APOBEC3G SLC35D1 MYO1G RP11-61L23.2 FGD3 TMEM229B RASSF5 GBP2 PTK2B DCAF11 POC1B PTPN7 TRGV7 IGFLR1 C5orf58 DAZAP2 GPR68 PSME2P2 NPRL2 CDC42SE1
RAP1B RP11-452D12.1 TTC31 AC013264.1 MYD88 PTGER2 ADGRE5 TMEM216 PIM2 RPA2 HSH2D PRF1 PSMB10 BMAL1 PSME2 FUT7 TNFRSF18 TANK SLFN12L MAPKAPK3 FYCO1 ALOX5AP CSF2 IL32 RP11-1094M14.7
IKBKE EIF4EP2 PSTPIP1 PTPN22 CXCR3 NIBAN1 SLFN13 HLA-C KLRC1 IL17RE ITGB7 RAB27A ICAM3 HCST UNC13D LTA LPXN IL2RB ABHD15 BACC1 LCP2 GPR171 RGL4 TRAFD1 CD226
RNF4 IKZF4 SLA CD300C RP11-288H12.3 CCND2 CD40LG STK26 LINGO4 ELOVL6 RHEBL1 TNFRSF25 VCF1 RGS6 ISOC1 JAGN1 GPR132 EPSTI1 GYG1 SUMO4 PTPRCAP PSMB8 ARHGEF6 ACTBP14 GIT2
RPS6KA1 MEI1 STXBP2 PCIF1 CKLF-CMTM1 EMBP1 ENTPD1 CORO7 CD96 OXNAD1 CCR5 PPCDC CCNDBP1 HSPE1-MOB4 CXCR6 PIGS HPS1 PRKCQ GPR174 KLRC2 SIGLEC7 OSTF1 LCP1 SPCS2P4 FES
SUSD6 GNLY PDE4D RPS6KA5 CSNK2B FBXO6 SLAMF1 JAK3 RAB8A CORO1A KRT81 PLEKHM1P1 RP11-599B13.6 RNF157 IL16 ITGB2 POLR2G NLRC3 TMIGD2 SACM1L SLC4A10 IRF9 PIM1 FAM217B AP000350.10
CENPCP1 KLRB1 IGHEP2 ARL6IP5 PIGM AC092580.1 RP11-1094M14.8 TNFSF10 TEX30 B2M DOCK2 PGS1 PSMB9 NRM ATP5F1EP2 RAB33A RP11-12M9.4 TRGC1 LIF RORC PSTPIP2 ARPC2 UBAC2 ERN1 NMI
TMEM138 PLEKHF1 CATSPER1 CH17-431G21.1 GALC ACTBP1 RP11-217O12.1 ACTG1P11 ACTG1P2 SMIM29 BIN3 ZNF687 THEM5 FAS MYCBP GLRXP3 HAVCR2 STK10 RPUSD3 ACTG1P21 GOLGA8N MRPS6 CCDC97 IL26 HOPX
SASH3 KIR2DL4 SPDYE21 TRIM21 CTSW SLA2 PAG1 DTX2P1 CTC-554D6.1 TOE1 CD2 S100A4 RUNX2 PPIAP21 ABHD13 IRF5 CYB561D2 FSD1 SPN SLAMF7 KRT86 MYL12A FAM169A PLAAT4 MRTFA
RP11-154D3.1 AC254944.1 RP11-298A10.2 HACD4 CISH EXOSC3P1 TOR1A PREX1 TRAF3IP3 TIPE2 CSF2RB DPF2 NCF4 HCFC1 PRSS30P SH3BGRL3 TINF2 B4GALT3 DPP4 WDR54 EML4 SLC25A35 CBLB NCR2 PIGV

Transcription factor: IRF1 (interferon regulatory factor 1)
